# Macular Dystrophy with Central Cone Involvement

Organism: Rattus norvegicus
Source: Rat Genome Database disease ontology annotations
Evidence codes: ISO sequence orthology

Genes annotated directly (1):
- Mfsd8 (major facilitator superfamily domain containing 8): ISO from OMIM; ISO from ClinVar PMID:16199547

Identifier: DOID:9004170
Synonyms: CCMD
Parent terms: is a retinitis pigmentosa; is a macular degeneration
